sialyltransferase activity
Homo sapiens, Harmonizome dataset GO Molecular Function Annotations 2025

Catalysis of the transfer of sialic acid to an acceptor molecule, typically the terminal portions of the sialylated glycolipids (gangliosides) or to the N- or O-linked sugar chains of glycoproteins. (Gene Ontology, GO_0008373)

Link: http://amigo.geneontology.org/amigo/term/GO:0008373
Set type: molecular function
Association: gene-molecular function associations from curated gene annotations
Measurement: association by literature curation

Genes (21):
- C20orf173 (chromosome 20 open reading frame 173)
- ST3GAL1 (ST3 beta-galactoside alpha-2,3-sialyltransferase 1)
- ST3GAL2 (ST3 beta-galactoside alpha-2,3-sialyltransferase 2)
- ST3GAL3 (ST3 beta-galactoside alpha-2,3-sialyltransferase 3)
- ST3GAL4 (ST3 beta-galactoside alpha-2,3-sialyltransferase 4)
- ST3GAL5 (ST3 beta-galactoside alpha-2,3-sialyltransferase 5)
- ST3GAL6 (ST3 beta-galactoside alpha-2,3-sialyltransferase 6)
- ST6GAL1 (ST6 beta-galactoside alpha-2,6-sialyltransferase 1)
- ST6GAL2 (ST6 beta-galactoside alpha-2,6-sialyltransferase 2)
- ST6GALNAC1 (ST6 N-acetylgalactosaminide alpha-2,6-sialyltransferase 1)
- ST6GALNAC2 (ST6 N-acetylgalactosaminide alpha-2,6-sialyltransferase 2)
- ST6GALNAC3 (ST6 N-acetylgalactosaminide alpha-2,6-sialyltransferase 3)
- ST6GALNAC4 (ST6 N-acetylgalactosaminide alpha-2,6-sialyltransferase 4)
- ST6GALNAC5 (ST6 N-acetylgalactosaminide alpha-2,6-sialyltransferase 5)
- ST6GALNAC6 (ST6 N-acetylgalactosaminide alpha-2,6-sialyltransferase 6)
- ST8SIA1 (ST8 alpha-N-acetyl-neuraminide alpha-2,8-sialyltransferase 1)
- ST8SIA2 (ST8 alpha-N-acetyl-neuraminide alpha-2,8-sialyltransferase 2)
- ST8SIA3 (ST8 alpha-N-acetyl-neuraminide alpha-2,8-sialyltransferase 3)
- ST8SIA4 (ST8 alpha-N-acetyl-neuraminide alpha-2,8-sialyltransferase 4)
- ST8SIA5 (ST8 alpha-N-acetyl-neuraminide alpha-2,8-sialyltransferase 5)
- ST8SIA6 (ST8 alpha-N-acetyl-neuraminide alpha-2,8-sialyltransferase 6)
